# negative regulation of cardiac muscle hypertrophy in response to stress (GO:1903243)

Organism: Homo sapiens
Source: miEAA, GO Annotations indirect mature

microRNAs (107):
- hsa-miR-92b-3p
- hsa-miR-20b-5p
- hsa-miR-518d-5p
- hsa-miR-130b-3p
- hsa-miR-27b-3p
- hsa-miR-6715a-3p
- hsa-miR-6072
- hsa-miR-15b-5p
- hsa-miR-130a-3p
- hsa-miR-296-3p
- hsa-miR-520g-3p
- hsa-miR-106b-3p
- hsa-miR-938
- hsa-miR-3925-5p
- hsa-miR-200c-3p
- hsa-miR-222-3p
- hsa-miR-6806-5p
- hsa-miR-1251-5p
- hsa-miR-182-5p
- hsa-miR-4733-5p
- hsa-miR-135b-5p
- hsa-miR-518e-5p
- hsa-miR-20a-5p
- hsa-miR-8087
- hsa-miR-518f-5p
- hsa-miR-1277-5p
- hsa-miR-5011-5p
- hsa-miR-1253
- hsa-miR-6752-3p
- hsa-miR-34c-3p
- hsa-miR-92a-3p
- hsa-miR-5000-5p
- hsa-miR-7106-3p
- hsa-miR-499b-3p
- hsa-miR-215-3p
- hsa-miR-517-5p
- hsa-miR-196a-5p
- hsa-miR-452-3p
- hsa-miR-520c-5p
- hsa-miR-15a-5p
- hsa-miR-519a-5p
- hsa-miR-376a-3p
- hsa-miR-1-3p
- hsa-miR-593-5p
- hsa-miR-186-3p
- hsa-miR-520h
- hsa-miR-324-5p
- hsa-miR-519b-5p
- hsa-miR-190a-3p
- hsa-miR-98-5p
- hsa-let-7c-3p
- hsa-miR-132-3p
- hsa-miR-423-5p
- hsa-miR-6083
- hsa-miR-135a-5p
- hsa-miR-942-5p
- hsa-miR-6734-3p
- hsa-miR-935
- hsa-miR-215-5p
- hsa-miR-4290
- hsa-miR-370-3p
- hsa-miR-340-5p
- hsa-miR-941
- hsa-miR-526a-5p
- hsa-miR-153-3p
- hsa-miR-132-5p
- hsa-miR-488-5p
- hsa-miR-3177-5p
- hsa-miR-205-5p
- hsa-miR-183-5p
- hsa-miR-562
- hsa-miR-4747-3p
- hsa-miR-4282
- hsa-miR-18a-3p
- hsa-let-7e-5p
- hsa-miR-642a-5p
- hsa-miR-107
- hsa-miR-124-3p
- hsa-miR-186-5p
- hsa-miR-9-5p
- hsa-miR-27a-3p
- hsa-miR-192-5p
- hsa-miR-499a-3p
- hsa-miR-335-5p
- hsa-miR-519c-5p
- hsa-miR-523-5p
- hsa-miR-1271-5p
- hsa-let-7a-5p
- hsa-miR-7113-3p
- hsa-miR-96-5p
- hsa-miR-4753-3p
- hsa-miR-218-5p
- hsa-miR-3123
- hsa-miR-6809-3p
- hsa-miR-9-3p
- hsa-miR-130b-5p
- hsa-miR-522-5p
- hsa-miR-6886-3p
- hsa-miR-32-5p
- hsa-miR-21-5p
- hsa-miR-520g-5p
- hsa-miR-615-3p
- hsa-miR-6891-3p
- hsa-miR-138-5p
- hsa-miR-486-5p
- hsa-miR-339-3p
- hsa-miR-223-3p
